Barrett's adenocarcinoma
Rattus norvegicus, Rat Genome Database disease ontology annotations

Identifier: DOID:7941
Synonyms: adenocarcinoma arising in Barrett's mucosa; Barrett adenocarcinoma
Parent terms: is a esophagus adenocarcinoma
Evidence codes: ISO sequence orthology

Genes annotated directly (3):
- Cyp26a1 (cytochrome P450, family 26, subfamily a, polypeptide 1): ISO PMID:18059332
- Gpx3 (glutathione peroxidase 3): ISO PMID:16229808; ISO PMID:18664505
- Gpx7 (glutathione peroxidase 7): ISO PMID:18664505
